Organism: Rattus norvegicus
Source: Gene Ontology annotations
Aspect: molecular function
Evidence codes: EXP inferred from experiment; IBA biological aspect of ancestor; IDA direct assay; IEA electronic annotation; ISO sequence orthology; TAS traceable author statement

Genes annotated directly (12):
- Adcy1: enables, IEA; ISO
- Adcy10: enables, EXP PMID:12609998; IDA PMID:16250004; IDA PMID:7225326; IDA PMID:9874775; 3 more
- Adcy2: enables, IDA PMID:10427002; EXP PMID:11087399; IDA PMID:11738086; IDA PMID:12711600; 12 more
- Adcy3: enables, EXP PMID:1633161; EXP PMID:2255909; IDA PMID:24363043; TAS; 3 more
- Adcy4: enables, IDA PMID:11738086; IDA PMID:12711600; IDA PMID:1946437; IDA PMID:8900209; 2 more
- Adcy5: enables, IDA PMID:11738086; IDA PMID:12711600; IDA PMID:1409703; IDA PMID:17010343; 3 more
- Adcy6: enables, IDA PMID:11738086; IDA PMID:12711600; EXP PMID:1409703; IDA PMID:15385642; 9 more
- Adcy7: enables, IDA PMID:12711600; IEA; IBA; ISO
- Adcy8: enables, EXP PMID:8163524; EXP PMID:8557635; IEA; IBA; 1 more
- Adcy9: enables, IEA; IBA; ISO
- Gucy1a1: contributes to, IDA PMID:22122229
- Gucy1b1: contributes to, IDA PMID:22122229

GO term: adenylate cyclase activity
Catalysis of the reaction: ATP = 3',5'-cyclic AMP + diphosphate.
Identifier: GO:0004016
Synonyms: adenylyl cyclase activity
Parent terms: is a cyclase activity; is a phosphorus-oxygen lyase activity
Child terms with annotated genes: calcium- and calmodulin-responsive adenylate cyclase activity (5)
